Gene set: nuclear export (GO:0051168)
Species: Drosophila melanogaster
Database: FlyEnrichr library GO Biological Process GeneRIF
Set type: genes linked to the term through PubMed papers that mention both

Genes (16):
- 192347
- AGO3 (Argonaute 3)
- armi (armitage)
- aub (aubergine)
- betaTub56D (beta-Tubulin at 56D)
- Cbp80 (cap binding protein 80)
- Iswi (Imitation SWI)
- Moe (Moesin)
- Nup98-96 (Nucleoporin 98-96kD)
- piwi (P-element induced wimpy testis)
- polo (polo)
- Rae1 (Rae1)
- Rel (Relish)
- sbr (small bristles)
- Tg (Transglutaminase)
- zuc (zucchini)
